# rno-miR-350

Organism: Rattus norvegicus
Source: miRDB v6.0
Method: targets predicted by MirTarget, scored from 50 to 100; a score above 80 is most likely real

Predicted targets, score 80 to 90 (117):
Mob4, Stim2, Fbxo11, Ror2, Bpnt2, Kiaa0232, Ppig, Cenpn, Ccdc59, Pnrc2, Sbsn, Adcy2, Nin, Cxxc5, Thbd, Septin2, Clk2, Fam117b, Il18r1, Slc22a5, Misp, Lmo4, Dcaf12l1, Ppp4r3a, Scnn1g,
Samd4a, Tomm20, Stx1b, Ing3, Enc1, Zfp36l1, Serf2, Dmc1, Rbfox1, Strbp, Slc7a6, Ndufab1, Ehbp1, Fam53b, Baz1a, Prkaa1, Crebzf, Ankib1, Atp6v0b, Egr2, Fbxo5, Tnrc6b, Hs3st5, Zfhx4, Fry,
Pde1c, Nr0b1, Tfe3, Zzz3, Tsc22d2, Rassf9, Ulk1, Hnrnpf, Aftph, Kcnh8, Steap2, Wdr33, Scnn1a, Tmem255a, Ca13, Anks1b, Prelid3b, Asf1a, Mettl14, Taf9b, Nol4, Wee1, Cd48, Zfp703, Fastkd3,
Bex2, Rrn3, Oprl1, Papss2, Bnc2, Ccdc34, N4bp2l1, Prtg, Rnf6, Ptx3, Prep, Acsl4, Rad21, Zcchc12, Pum2, Jag1, Dkk2, Cnnm4, Dixdc1, Tm2d1, Tmeff1, Sema5a, Hnrnpa1, Sertm1, Usp10,
Six6, Elovl6, Rnf185, Nadk, Tbpl1, Stag2, Cep20, Ube2e3, Fars2, C1d, Hmgn1, Dipk2a, Dnajc24, Snca, Higd2a, Fgfr1op2, Cd163

Predicted targets, score 90 to 100 (103):
Acer2, Agfg1, Ankrd10, Arhgap12, Arhgap15, Atp6ap1l, Brinp2, Btg1, Calcr, Cdk13, Cdk17, Cdk19, Cetn1, Clasp2, Cpne8, Crot, Ddx42, Dennd6a, Dlx1, Dmd, Dnaja2, Drd1, Ei24, Eif4ebp1, Eif4h,
Elapor2, Epcam, Epha5, Etfa, Fem1c, Fut9, Gclc, Gimap4, Gpr85, Herc4, Hmgn5, Hmgn5b, Hnrnpc, Hnrnpk, Htr2c, Kif2a, Lemd3, Lhx8, Lin54, Ltn1, Lum, Lyplal1, Mab21l1, Mageh1, Man1a1,
Mesp1, Metap1, Mgat4a, Morc3, Mtdh, Nexmif, Nfxl1, Nr1d2, Ntf3, Nup58, P4ha1, Pabir2, Pcdh19, Pdzrn4, Per2, Plekhj1, Pphln1, Ppp1r14c, Ppp3r1, Ppp4r4, Prpf4b, Prr3, Ptprm, Ptprz1, Rad1,
Rcor1, Sbno1, Schip1, Scoc, Six4, Slc17a6, Slc22a3, Snx2, Spry2, Sptlc2, Ssr3, Stag1, Stk26, Svil, Synj1, Taf3, Tcf7l2, Tfap2a, Tmem196, Tnrc6a, Trappc10, Trib2, Tspan7, Ttc39c, Usp21,
Usp49, Vcan, Zfp292

Transcript models since retired from RefSeq, score 80 or more (3):
NM_001025126, NM_001107035, NM_001271241
